Organism: Saccharomyces cerevisiae S288C
Source: Gene Ontology annotations
Aspect: molecular function
Evidence codes: IBA biological aspect of ancestor; IDA direct assay; IEA electronic annotation; IGI genetic interaction; IMP mutant phenotype

Genes annotated directly (2):
- APA2 (bifunctional AP-4-A phosphorylase/ADP sulfurylase): enables, IDA PMID:2174863; IGI with APA1 PMID:2174863; IMP PMID:2174863; IBA; 1 more
- APA1 (bifunctional AP-4-A phosphorylase/ADP sulfurylase): enables, IDA PMID:2174863; IGI with APA2 PMID:2174863; IMP PMID:2174863; IDA PMID:2556364; 3 more

Further genes annotated to more specific terms (1):
HNT2

GO term: bis(5'-nucleosyl)-tetraphosphatase activity
Catalysis of the hydrolysis of P(1),P(4)-bis(5'-nucleosyl)tetraphosphate into two nucleotides.
Identifier: GO:0008796
Parent terms: is a pyrophosphatase activity
Child terms with annotated genes: bis(5'-nucleosyl)-tetraphosphatase (asymmetrical) activity (1)
